Kinase: PHKG1 (phosphorylase kinase catalytic subunit gamma 1)
Species: Homo sapiens
Database: KEA3, GTEx.coexp library
Content: genes co-expressed with the kinase across GTEx samples

Co-expressed genes (300):
AAMDC, ABLIM2, ACTA1, ACTN2, ACTN3, ACVR2B-AS1, ADSL, ADSS1, AGL, AIMP2, AK1, ALPK3, AMPD1, ANKRD23, ANKRD39, ANO5, APOBEC2, ART1, ART3, ASB10, ASB11, ASB12, ASB14, ASB15, ASB16,
ASB2, ASB8, ATP1B4, ATP2A1, ATP2A1-AS1, BEST3, BIN1, BTBD1, C10orf71, C15orf61, C19orf47, C22orf39, CA3, CACNA1S, CACNA2D1, CACNB1, CACNG1, CACNG6, CAND2, CAP2, CAPN3, CASQ1, CAV3, CAVIN4, CCDC28B,
CCDC43, CDNF, CFAP61, CHAF1B, CHCHD3, CHRNA10, CHRNB1, CIROZ, CKM, CLCN1, CLIC5, CLTCL1, CMYA5, COQ8A, CTDNEP1, CUL4A, CUL5, CUTC, CYB5R1, DCAF6, DNASE1L1, DPF3, DTWD2, DUSP13B, DUSP26,
DUSP28, DUSP29, ECPAS, EGLN1, EIF2B3, EMC6, ENDOG, ENO3, EPM2A, EYA4, FBP2, FEM1A, FHL3, FITM1, FKBP3, FNDC5, FSD2, FTCDNL1, FXR1, GAMT, GMPR, GNPAT, GRSF1, GTPBP8, GYS1,
HIF1AN, HJV, HYAL4, IDI2, IP6K3, ITIH6, JPH1, JSRP1, KBTBD12, KBTBD13, KCNA7, KCNJ11, KEAP1, KLHL30, KLHL33, KLHL34, KLHL38, KLHL40, KLHL41, KPNA1, KPNA3, KPNA4, LBX1, LINC01563, LINC01996,
LINC02308, LINC02541, LINGO4, LMO1, LMOD3, LRRC2, LRRC20, LRRC30, LRRC38, LRRC39, LRRC47, MACROD1, MAFA, MAMSTR, MAPK12, MB, MIR1-1HG, MNAT1, MRLN, MRPL14, MRPL23-AS1, MRPS18A, MRPS9, MSS51, MTLN,
MYADML2, MYBPC1, MYBPC2, MYF5, MYL1, MYL11, MYLK2, MYO18A, MYO18B, MYOD1, MYOM1, MYOM3, MYOT, MYOZ1, MYOZ3, MYPN, NEB, NEU3, NIPSNAP2, NRAP, NT5C1A, NXPE3, OBSCN, OGFOD1, OPTN,
OSBPL11, P2RX6, PACSIN3, PAX7, PCBD2, PCNT, PDCD2L, PDE4DIP, PDHX, PERM1, PFKM, PGM1, PGPEP1L, PHKA1, PHKB, PHTF2, PHYH, PITX2, PITX3, PKIA, PLCD4, PLPP7, POPDC1-AS1, POPDC3, PPP1R27,
PPP1R3A, PRECSIT, PRKAG3, PRKAR2A, PRKCQ, PRKN, PROB1, PRPH2, PRSS56, PTGES3L, PYGM, RAB12, RAD23A, RAPSN, RASA4, RASA4B, RBM24, RGS9BP, RNF123, RNFT1-DT, RPL3L, RPP14, RPP25L, RPUSD4, RRAGD,
RTN2, RWDD2B, RYR1, SAMM50, SAR1B, SCHIP1, SCN4A, SEMA6C, SGCA, SH3BGR, SIX1, SIX4, SLC25A12, SLC29A2, SLC36A2, SLC8A3, SLN, SMTNL1, SMTNL2, SMYD1, SNORD116-12, SOX9-AS1, SPAG7, SPTB, SRL,
SRPK3, STAC3, STRIT1, SUCLA2, SYNC, SYPL2, TAF12-DT, TBX15, TCEA3, TMEM11, TMEM143, TMEM201, TMEM233, TMEM38A, TMEM38B, TMOD4, TNNC1, TNNC2, TNNI1, TNNI2, TNNT1, TNNT3, TPM3, TRDN, TRIM52-AS1,
TRIM54, TRIM72, TRPT1, TTN, TXLNB, UBAC1, UBE2D4, UBE2G1, UBE3A, UBR3, UCP3, UNC45B, USO1, USP13, UTP11, VDAC1, VDAC3, VGLL2, VHRT, VWA8, WWP1, YIPF7, ZNF106, ZNF41, ZYG11B
